Set: G401
Species: Homo sapiens
Database: Harmonizome dataset CCLE Cell Line Gene Mutation Profiles
Description: A human cell line derived from a pediatric patient initially classified as Wilm's tumor, reclassified as deriving from a rhabdoid tumor of the kidney (Experimental Factor Ontology, EFO_0002179)
Set type: cell line
Association: gene-cell line associations by mutation of gene in cell line
Measurement: gene mutation by hybrid capture sequencing

Genes (84):
AAK1, ADAM17, ADAM28, ADGRG4, AKAP9, ALPK1, ASTN1, ATP10A, AURKC, BCR, BRD2, CARD10, CASP7, CDK11B, CHD1, CHD9, CLTCL1, CNTN5, CNTN6, COL1A1, COQ8A, CREB3L2, CXCL12, DACH1, DDR1,
DMPK, EP300, EPHA5, EPHA6, ETV1, FLI1, GCNT2, GLG1, GRIA3, GUCY2C, ILK, ITGB1, ITPR2, KLK7, LAMA1, LDLR, LRRK1, LRRK2, MAF, MAML3, MAP3K1, MAP3K12, MAP3K14, MCM3AP-AS1, MDM2,
MECOM, NCAM1, NCOA3, NEK3, NFIA, NOTCH4, NPM1, NR1H2, NSD1, NUP214, PAX3, PDCD11, PGR, PKDCC, PLCG2, POMK, PRKD3, PRKDC, RBPJ, RIPK4, RPS6KA5, RPS6KC1, SLC6A8, SORL1, STK31,
TLR3, TMEM123, TNRC6B, TPO, TRIM33, TRPS1, TTN, VEGFC, ZNF608
